abnormal parietal bone morphology
Mus musculus (genes given as human orthologs), Harmonizome dataset MPO Gene-Phenotype Associations

any structural anomaly of the curved bone forming part of the vault of the cranium (Mammalian Phenotype Ontology, MP_0000109)

Link: http://www.informatics.jax.org/searches/Phat.cgi?id=MP:0000109
Set type: phenotype
Association: gene-phenotype associations from phenotyping studies of knockout mice
Measurement: association by various assays depending on phenotype

Genes (54):
- ATF4 (activating transcription factor 4)
- PDGFRA (platelet derived growth factor receptor alpha)
- ITGB1BP1 (integrin subunit beta 1 binding protein 1)
- MN1 (MN1 proto-oncogene, transcriptional regulator)
- BRAF (B-Raf proto-oncogene, serine/threonine kinase)
- ANKRD11 (ankyrin repeat domain 11)
- TGFB2 (transforming growth factor beta 2)
- ALX4 (ALX homeobox 4)
- LMX1A (LIM homeobox transcription factor 1 alpha)
- RUNX2 (RUNX family transcription factor 2)
- TFAP2A (transcription factor AP-2 alpha)
- BMP1 (bone morphogenetic protein 1)
- TCOF1 (treacle ribosome biogenesis factor 1)
- MMP14 (matrix metallopeptidase 14)
- NELL1 (neural EGFL like 1)
- SIK3 (SIK family kinase 3)
- HHAT (hedgehog acyltransferase)
- ALKBH1 (alkB homolog 1, histone H2A dioxygenase)
- LRP5 (LDL receptor related protein 5)
- FKRP (fukutin related protein)
- PTCH1 (patched 1)
- BNC2 (basonuclin zinc finger protein 2)
- HECTD1 (HECT domain E3 ubiquitin protein ligase 1)
- FGFR3 (fibroblast growth factor receptor 3)
- KAT6B (lysine acetyltransferase 6B)
- DKK1 (dickkopf Wnt signaling pathway inhibitor 1)
- HSPG2 (heparan sulfate proteoglycan 2)
- DISP1 (dispatched RND transporter family member 1)
- APAF1 (apoptotic peptidase activating factor 1)
- DLX6 (distal-less homeobox 6)
- DLX5 (distal-less homeobox 5)
- HYDIN (HYDIN axonemal central pair apparatus protein)
- GLI2 (GLI family zinc finger 2)
- NOG (noggin)
- SP3 (Sp3 transcription factor)
- WNT1 (Wnt family member 1)
- MKS1 (MKS transition zone complex subunit 1)
- CPAP (centrosome assembly and centriole elongation protein)
- CSF1 (colony stimulating factor 1)
- CHUK (component of inhibitor of nuclear factor kappa B kinase complex)
- SKI (SKI proto-oncogene)
- GAS1 (growth arrest specific 1)
- RPS6KA3 (ribosomal protein S6 kinase A3)
- ALPL (alkaline phosphatase, biomineralization associated)
- SCUBE1 (signal peptide, CUB domain and EGF like domain containing 1)
- BAZ1B (bromodomain adjacent to zinc finger domain 1B)
- FBLN1 (fibulin 1)
- CDK5RAP2 (CDK5 regulatory subunit associated protein 2)
- NPR2 (natriuretic peptide receptor 2)
- GTF2IRD1 (GTF2I repeat domain containing 1)
- FGFR2 (fibroblast growth factor receptor 2)
- TNFRSF11B (TNF receptor superfamily member 11b)
- WDR19 (WD repeat domain 19)
- GJA1 (gap junction protein alpha 1)
